Organism: Drosophila melanogaster
Source: FlyEnrichr library GO Biological Process 2018
Set type: genes annotated to a Gene Ontology biological process

Genes (13):
Atet CG17646 CG31121 CG3164 CG31689 CG32091 CG4822 CG5853 CG9663 CG9664 Npc1b st w

Gene set: cholesterol transport (GO:0030301)
